Aplasia/Hypoplasia of the earlobes
Homo sapiens, DisGeNET, all sources

UMLS: C1851792
Class: Congenital Abnormality

Score 0.1 to 0.3 (11):
COL3A1, FGFR2, FLI1, HBA1, HBA2, LMNA, PCNT, SEMA3E, ZMPSTE24, CHD7, VPS13B
